Organism: Homo sapiens
Source: Harmonizome dataset GO Molecular Function Annotations 2015
Set type: molecular function

Genes (12):
BNIP3L IFI27 LBR NARF PKP1 PLCB1 SUN1 SUN2 SYNE1 TMEM201 TMPO TOR1AIP1

Set: lamin binding
Interacting selectively and non-covalently with lamin; any of a group of intermediate-filament proteins that form the fibrous matrix on the inner surface of the nuclear envelope. (Gene Ontology, GO_0005521)
Link: http://amigo.geneontology.org/amigo/term/GO:0005521
